Organism: Homo sapiens
Source: Rat Genome Database disease ontology annotations
Evidence codes: IAGP association of genotype and phenotype

Genes annotated directly (2):
- BMP7 (bone morphogenetic protein 7): IAGP from ClinVar PMID:28492532
- CITED2 (Cbp/p300 interacting transactivator with ED-rich tail 2): IAGP from ClinVar; IAGP from OMIM; IAGP from ClinVar PMID:25741868

Disease: atrial heart septal defect 8
An atrial heart septal defect that has material basis in heterozygous mutation in the CITED2 gene on chromosome 6q23.3.
Identifier: DOID:0110113
Synonyms: ASD8; atrial septal defect 8
Parent terms: is a autosomal dominant disease; is a atrial heart septal defect
